Gene set: reading disorder
Species: Homo sapiens
Database: Harmonizome dataset GWASdb SNP-Disease Associations
Description: A learning disability involing difficulty reading resulting primarily from neurological factors which affect any part of the reading process. (Human Disease Ontology, DOID_13365)
Link: http://jjwanglab.org/gwasdb/gwasdb2/gwasdb2/go_trait/DOID:13365
Set type: disease
Association: gene-disease associations by manual GWAS curation
Measurement: genetic association by data aggregation from genome-wide association and other genetic association studies

Genes (120):
NDST4 COL4A2 DAZAP1 ZFYVE28 CUBN SLC9C2 PRKCH CDK1 NOS1AP OPA3 NALF1 ALOX5AP UBL3 NLRP3 ATXN10 OBP2A SLC39A8 WASHC5 OXR1 ELP4 HYCC1 ENOX1 RCAN3 PIAS4 CAMTA1
PTPRM CRBN SPATA13 COX7B2 HHLA2 NUAK1 LRBA PLEKHA1 RNF13 CLSTN2 DPYSL3 TAFA1 ABCA13 CDH8 MYO18B LRPPRC RAMP3 ADAMTS8 OTOF CIMIP2C CLPTM1 CNTNAP2 SGCZ PSPH PCSK6
CERS6 WWOX CACNA1D CSE1L DCDC2 MGMT DRC8 PTPN22 RYR3 SEMA6D MICAL2 ANXA10 PKHD1 IMMP2L ZFP28 SLC30A8 DPYD RNF182 LDLRAD4 DGKH GPC3 FBXL18 MNS1 CIDEC PAMR1
VGLL4 TEX9 STAP1 ADAMTSL1 CERK ADAMTS5 CCDC102B GABPB1 NT5C3A TKT PREP HNF1A ZNF385B ZNF385D TP63 GRK5 KCNT2 CYRIB E2F8 TACR1 MEGF6 FHOD3 RAB11FIP4 THSD4 RPA1
ADGB TMEM87B FOXP1 GRID2 MAGI1 PRKCB CACNA2D1 CCDC82 CNTN5 SHISA9 UGT2B4 FILIP1 TRPA1 ARHGEF16 CENPC LILRP2 GJA1 GTPBP10 LTBP1 HCRTR1
